Gene list: Dysgerminoma
Species: Homo sapiens
Database: Harmonizome dataset DisGeNET Gene-Disease Associations
Description: A germ cell cancer that derives_from cells that give rise to egg cells. (Human Disease Ontology, DOID_4441)
Link: https://www.disgenet.org/browser/0/1/0/C0013377
Set type: disease
Association: gene-disease associations curated from genetic association studies
Measurement: genetic association by data aggregation from genome-wide association and other genetic association studies

Genes (39):
- AFP (alpha fetoprotein)
- AKT1 (AKT serine/threonine kinase 1)
- AMHR2 (anti-Mullerian hormone receptor type 2)
- BRCA1 (BRCA1 DNA repair associated)
- CD14 (CD14 molecule)
- CDH1 (cadherin 1)
- CTNNB1 (catenin beta 1)
- CYP19A1 (cytochrome P450 family 19 subfamily A member 1)
- CYP27B1 (cytochrome P450 family 27 subfamily B member 1)
- DDX4 (DEAD-box helicase 4)
- EFS (embryonal Fyn-associated substrate)
- FGFR2 (fibroblast growth factor receptor 2)
- FOXL2 (forkhead box L2)
- HMGA2 (high mobility group AT-hook 2)
- KIT (KIT proto-oncogene, receptor tyrosine kinase)
- KRT7 (keratin 7)
- MAP3K1 (mitogen-activated protein kinase kinase kinase 1)
- NUTM1 (NUT midline carcinoma family member 1)
- OPCML (opioid binding protein/cell adhesion molecule like)
- PADI4 (peptidyl arginine deiminase 4)
- PGD (phosphogluconate dehydrogenase)
- PIK3CA (phosphatidylinositol-4,5-bisphosphate 3-kinase catalytic subunit alpha)
- POU5F1 (POU class 5 homeobox 1)
- PPP1R2C (PPP1R2 family member C)
- PRKN (parkin RBR E3 ubiquitin protein ligase)
- PTEN (phosphatase and tensin homolog)
- RNF139 (ring finger protein 139)
- SLC22A3 (solute carrier family 22 member 3)
- SOX9 (SRY-box transcription factor 9)
- SRY (sex determining region Y)
- TLR4 (toll like receptor 4)
- TP53 (tumor protein p53)
- TSN (translin)
- TSPY1 (testis specific protein Y-linked 1)
- TSPY10 (testis specific protein Y-linked 10)
- TSPY3 (testis specific protein Y-linked 3)
- VIM (vimentin)
- YBX2 (Y-box binding protein 2)
- ZEB1 (zinc finger E-box binding homeobox 1)
